Organism: Homo sapiens
Source: Harmonizome dataset HMDB Metabolites of Enzymes
Set type: metabolite
Association: protein-metabolite associations by manual literature curation
Measurement: association by literature curation

Genes (34):
- APOA1 (apolipoprotein A1)
- APOA4 (apolipoprotein A4)
- APOA5 (apolipoprotein A5)
- APOB (apolipoprotein B)
- APOC3 (apolipoprotein C3)
- APOE (apolipoprotein E)
- CD36 (CD36 molecule (CD36 blood group))
- CEL (carboxyl ester lipase)
- CES1 (carboxylesterase 1)
- CETP (cholesteryl ester transfer protein)
- CPT1A (carnitine palmitoyltransferase 1A)
- CPT1B (carnitine palmitoyltransferase 1B)
- CPT2 (carnitine palmitoyltransferase 2)
- DGAT1 (diacylglycerol O-acyltransferase 1)
- DGAT2 (diacylglycerol O-acyltransferase 2)
- LIPA (lipase A, lysosomal acid type)
- LIPC (lipase C, hepatic type)
- LIPE (lipase E, hormone sensitive type)
- LIPF (lipase F, gastric type)
- LIPG (lipase G, endothelial type)
- LPL (lipoprotein lipase)
- MGLL (monoglyceride lipase)
- MOGAT1 (monoacylglycerol O-acyltransferase 1)
- MOGAT2 (monoacylglycerol O-acyltransferase 2)
- MOGAT3 (monoacylglycerol O-acyltransferase 3)
- MTTP (microsomal triglyceride transfer protein)
- P4HB (prolyl 4-hydroxylase subunit beta)
- PLB1 (phospholipase B1)
- PNLIP (pancreatic lipase)
- PNLIPRP1 (pancreatic lipase related protein 1)
- PNLIPRP2 (pancreatic lipase related protein 2 (gene/pseudogene))
- PNPLA3 (patatin like domain 3, 1-acylglycerol-3-phosphate O-acyltransferase)
- PNPLA4 (patatin like domain 4, phospholipase and triacylglycerol lipase)
- SLC27A1 (solute carrier family 27 member 1)

Gene list: TG(20:4(5Z,8Z,11Z,14Z)/15:0/22:6(4Z,7Z,10Z,13Z,16Z,19Z))
Link: http://www.hmdb.ca/metabolites/HMDB54032
